# cannabinoid receptor activity (GO:0004949)

Organism: Homo sapiens
Source: miEAA, GO Annotations indirect mature

microRNAs (25):
hsa-miR-1236-3p, hsa-miR-1238-3p, hsa-miR-16-5p, hsa-miR-18a-3p, hsa-miR-2355-5p, hsa-miR-24-3p, hsa-miR-3157-5p, hsa-miR-3620-3p, hsa-miR-4286, hsa-miR-4667-3p, hsa-miR-4691-3p, hsa-miR-494-3p, hsa-miR-660-3p, hsa-miR-665, hsa-miR-670-3p, hsa-miR-6749-3p, hsa-miR-675-5p, hsa-miR-6780a-3p, hsa-miR-6787-3p, hsa-miR-6795-3p, hsa-miR-6826-3p, hsa-miR-6881-3p, hsa-miR-6887-3p, hsa-miR-877-3p, hsa-miR-92b-3p
